Set: PMC3904823-pone.0084611.s009.docx-0-DOX On DOX48 - UP 121 Edge 8 1
Species: Homo sapiens
Database: Enrichr library Rummagene signatures
Study: PMC3904823
Set type: gene sets mined from supplementary tables of open-access papers
Resource: https://rummagene.com/

Labelled up (124):
- AARS1 (alanyl-tRNA synthetase 1)
- ACKR3 (atypical chemokine receptor 3)
- ADAP1 (ArfGAP with dual PH domains 1)
- AKR1A1 (aldo-keto reductase family 1 member A1)
- AKR1C1 (aldo-keto reductase family 1 member C1)
- AKR1C2 (aldo-keto reductase family 1 member C2)
- AKR1C3 (aldo-keto reductase family 1 member C3)
- AKR1C4 (aldo-keto reductase family 1 member C4)
- ALDH3B2 (aldehyde dehydrogenase 3 family member B2)
- ANAPC13 (anaphase promoting complex subunit 13)
- APOD (apolipoprotein D)
- ATIC (5-aminoimidazole-4-carboxamide ribonucleotide formyltransferase/IMP cyclohydrolase)
- ATP5MC2 (ATP synthase membrane subunit c locus 2)
- ATP5PO (ATP synthase peripheral stalk subunit OSCP)
- ATP9A (ATPase phospholipid transporting 9A)
- BCAS3 (BCAS3 microtubule associated cell migration factor)
- BNIPL (BCL2 interacting protein like)
- C1QTNF6 (C1q and TNF related 6)
- CA12 (carbonic anhydrase 12)
- CCDC6 (coiled-coil domain containing 6)
- CCN5 (cellular communication network factor 5)
- CCND1 (cyclin D1)
- CD24 (CD24 molecule)
- CD36 (CD36 molecule (CD36 blood group))
- CDK4 (cyclin dependent kinase 4)
- CEACAM1 (CEA cell adhesion molecule 1)
- CEACAM5 (CEA cell adhesion molecule 5)
- CEACAM6 (CEA cell adhesion molecule 6)
- CEACAM7 (CEA cell adhesion molecule 7)
- CHURC1 (churchill domain containing 1)
- CLIC1 (CLIC family member 1)
- COA3 (cytochrome c oxidase assembly factor 3)
- COMMD3 (COMM domain containing 3)
- COPS5 (COP9 signalosome subunit 5)
- CXXC5 (CXXC finger protein 5)
- DDX1 (DEAD-box helicase 1)
- DHRS2 (dehydrogenase/reductase 2)
- DNMT1 (DNA methyltransferase 1)
- DPY30 (dpy-30 histone methyltransferase complex regulatory subunit)
- DYNLT2B (dynein light chain Tctex-type 2B)
- EIF3E (eukaryotic translation initiation factor 3 subunit E)
- EIF4A2 (eukaryotic translation initiation factor 4A2)
- ENY2 (ENY2 transcription and export complex 2 subunit)
- EPRS1 (glutamyl-prolyl-tRNA synthetase 1)
- FGD3 (FYVE, RhoGEF and PH domain containing 3)
- GMFB (glia maturation factor beta)
- GNL3L (G protein nucleolar 3 like)
- GPER1 (G protein-coupled estrogen receptor 1)
- GSTO1 (glutathione S-transferase omega 1)
- HACD3 (3-hydroxyacyl-CoA dehydratase 3)
- HARS2 (histidyl-tRNA synthetase 2, mitochondrial)
- HEATR6 (HEAT repeat containing 6)
- HNRNPA2B1 (heterogeneous nuclear ribonucleoprotein A2/B1)
- HNRNPD (heterogeneous nuclear ribonucleoprotein D)
- HSP90AA1 (heat shock protein 90 alpha family class A member 1)
- HSP90AA4P (heat shock protein 90 alpha family class A member 4, pseudogene)
- HSPB8 (heat shock protein family B (small) member 8)
- ID3 (inhibitor of DNA binding 3)
- IFI27 (interferon alpha inducible protein 27)
- IFI27L1 (interferon alpha inducible protein 27 like 1)
- IFI27L2 (interferon alpha inducible protein 27 like 2)
- KPNB1 (karyopherin subunit beta 1)
- KRT80 (keratin 80)
- KRT86 (keratin 86)
- LDHA (lactate dehydrogenase A)
- LSM2 (LSM2 homolog, U6 small nuclear RNA and mRNA degradation associated)
- LXN (latexin)
- MLPH (melanophilin)
- MPZL2 (myelin protein zero like 2)
- MRFAP1 (Morf4 family associated protein 1)
- MRFAP1L1 (Morf4 family associated protein 1 like 1)
- MRPL22 (mitochondrial ribosomal protein L22)
- MRPL24 (mitochondrial ribosomal protein L24)
- MRPL3 (mitochondrial ribosomal protein L3)
- MYOF (myoferlin)
- NDUFA8 (NADH:ubiquinone oxidoreductase subunit A8)
- PLAAT3 (phospholipase A and acyltransferase 3)
- PLSCR3 (phospholipid scramblase 3)
- POLR3C (RNA polymerase III subunit C)
- PRR15L (proline rich 15 like)
- PRSS23 (serine protease 23)
- PSG1 (pregnancy specific beta-1-glycoprotein 1)
- PSG3 (pregnancy specific beta-1-glycoprotein 3)
- PSG4 (pregnancy specific beta-1-glycoprotein 4)
- PSG6 (pregnancy specific beta-1-glycoprotein 6)
- PSG7 (pregnancy specific beta-1-glycoprotein 7)
- PSG8 (pregnancy specific beta-1-glycoprotein 8)
- PSG9 (pregnancy specific beta-1-glycoprotein 9)
- PSMA1 (proteasome 20S subunit alpha 1)
- PSMA4 (proteasome 20S subunit alpha 4)
- QPRT (quinolinate phosphoribosyltransferase)
- RAB17 (RAB17, member RAS oncogene family)
- RAB25 (RAB25, member RAS oncogene family)
- RDH11 (retinol dehydrogenase 11)
- RFTN1 (raftlin, lipid raft linker 1)
- RHOBTB3 (Rho related BTB domain containing 3)
- RWDD1 (RWD domain containing 1)
- SCARB2 (scavenger receptor class B member 2)
- SERPINA5 (serpin family A member 5)
- SLC38A1 (solute carrier family 38 member 1)
- SLC38A2 (solute carrier family 38 member 2)
- SLC44A1 (solute carrier family 44 member 1)
- SLC7A2 (solute carrier family 7 member 2)
- SMARCA4 (SWI/SNF related BAF chromatin remodeling complex subunit ATPase 4)
- SQLE (squalene epoxidase)
- SRP9 (signal recognition particle 9)
- SRSF6 (serine and arginine rich splicing factor 6)
- SYTL2 (synaptotagmin like 2)
- TACSTD2 (tumor associated calcium signal transducer 2)
- TBC1D9 (TBC1 domain family member 9)
- TDG (thymine DNA glycosylase)
- TFPI (tissue factor pathway inhibitor)
- TMBIM4 (transmembrane BAX inhibitor motif containing 4)
- TMEM14B (transmembrane protein 14B)
- TMEM14C (transmembrane protein 14C)
- TMEM14DP (transmembrane protein 14D, pseudogene)
- TMEM14EP (transmembrane protein 14E, pseudogene)
- TMEM87A (transmembrane protein 87A)
- TUBA1B (tubulin alpha 1b)
- WBP2 (WW domain binding protein 2)
- XBP1 (X-box binding protein 1)
- XYLT2 (xylosyltransferase 2)
- ZBTB4 (zinc finger and BTB domain containing 4)
- ZNF467 (zinc finger protein 467)
